# auxotrophy (tryptophan)

Organism: Nakaseomyces glabratus CBS 138
Source: Candida Genome Database phenotype annotations

Genes whose perturbation gives this phenotype (1):
- TRP1 (phosphoribosylanthranilate isomerase TRP1): null, haploid, classical genetics PMID:8522176

Parent terms: is a auxotrophy
